# ARID3B (AT-rich interaction domain 3B)

Organism: Homo sapiens
Source: ChEA3 tissue library, osteoblast
Content: genes co-expressed with the factor in samples of this tissue

Co-expressed genes (300):
CEP131, MXD3, EMP2, CLCN2, RBM17, VWA7, MRGBP, PLEKHN1, HMGB2, HMGN1, RP11-267N12.2, CCHCR1, MAPKAPK5, SPC24, KIF18B, PERM1, TONSL, BCL6B, BRD7, MSH5, ATP8B3, NASP, SRSF4, CCDC85B, CDKN2C,
TRMU, RHNO1, ZNRF1, RP11-417L14.1, CCDC150, TNNT1, MT1E, PSRC1, KCNJ11, MOSPD3, HNRNPA3, YTHDC1, SNX5, YPEL1, MYO18A, PAX2, RTF1, CGB7, TUBA3C, HNRNPM, PBK, MCM8, RNF126, RBM8A, ANP32E,
METTL26, HAUS3, BAIAP3, CDCA3, ARHGEF39, MAFF, IFT25, UNC119, HNRNPA1, NUF2, SART1, CENPU, YY1AP1, ARHGAP11B, CCP110, MRPS6, MDK, PIPSL, APOBEC3B, DEK, TROAP, HMG20B, PNRC2, SMC4, HNRNPH3,
PGCKA1, RPL11, PNN, C1orf159, SRL, ESCO2, IGFBP6, CDK1, CHAF1A, POU5F1, CENPA, PRR3, DMC1, PSIP1, GAGE12E, SKA1, PLCXD3, HNRNPD, DNAJC22, DSCAML1, ESPN, RFFL, H2AX, CLMB, ARHGAP11A,
LA16C-431H6.6, MAD2L2, HIRIP3, CENPH, ERBB3, SH2D1B, TERF2, BCAS4, DHRS2, ITPKA, STAMBPL1, ZNG1C, PROCR, AC243687.1, REX1BD, H2AZ2, NET1, ESRRB, SIPA1L3, FOSL1, BCL7C, KIF15, NEK2, ANP32AP1, ALOX12B,
SBK3, SGO1, SRSF9, RAPGEF3, C1orf35, SPC25, LSM12, PYGM, UGT2B4, POLQ, MTBP, ARHGAP45, CDCA2, CCDC34, UNC45B, WDR90, PKIA, CCDC18, PIF1, CLSPN, ORC6, DMBX1, SYTL2, CENPK, EMC3-AS1,
HELLS, MIS18A, TAF10, PRSS3, ANTXRLP1, FOXA2, LCN10, TPH1, TSR1, TYMS, DEPDC1, TSPYL2, SCN10A, AKAP8, DYNLL2, CHTF18, SSX2B, CDKN3, KLF17, MYEF2, HAUS6, DPYSL5, RP11-206P5.2, MARCHF3, RELT,
H3-3B, CBX1, CENPI, ARL6IP6, CIT, CCDC88B, IK, CA14, PTPN2, CENATAC, RUMY1, RP11-244F12.1, DDX46, FBXO48, DRC8, SERTAD1, CASC3, KLK6, CDKN2D, IQCC, IGDCC3, KIF18A, SMS, EME1, TASL,
TEDC1, ECI2, FREM2, WRNIP1, HPRT1, MZT2A, KRT35, SGO2, SCRT2, BCKDK, NEIL3, OR10AH1P, RAPGEFL1, RBM25, CYTH4, MIF, CEP152, FXR1, PLK4, CNTRL, TRPV3, CDCA5, PSMC3IP, ANKRD18B, CCDC25,
CDK16, CYP4F3, SNRPD1, DCAF8L1, EMC9, AC004813.1, ZWINT, ABHD11, RAB11FIP4, CEP55, SMC1A, HAUS8, LDHBP1, SPDL1, HTATSF1, DNAJC7, NDC80, SAP30, NCAPG, GXYLT1, PSPC1, VIL1, RP11-791G16.2, SKA3, SPATA33,
SIGLEC10, TIPE1, HJURP, LAS1L, MYPN, RP11-480I12.9, OVOS2P, IQGAP3, XAGE1B, NUCLEOLIN, UBE2T, RNF208, ZNF326, FEN1, FBXO5, IL17RE, ACSL6, WDR62, DMRT3, ZNF738, MAD2L1, GGT6, SOST, SNRPA1, SIVA1,
ARHGAP33, LRRC74BNL, SPATA31D4, C21orf58, HMGB1P5, PRSS27, SLC32A1, BPIFA2, PROSER3, ZNF157, SLC25A21, HNRNPA2B1, MND1, RAD51AP1, CDK11B, BCL2L12, C6orf141, AL590235.1, EWSR1, NARF, PNOC, DONSON, FAM216A, SKA2, BNIP3P37
